5'-3' exonuclease activity
Rattus norvegicus, Gene Ontology annotations

Catalysis of the hydrolysis of ester linkages within nucleic acids by removing nucleotide residues from the 5' end.

Identifier: GO:0008409
Parent terms: is a exonuclease activity
Child terms with annotated genes: 5'-3' RNA exonuclease activity (6); 5'-3' DNA exonuclease activity (8)
Aspect: molecular function
Evidence codes: IBA biological aspect of ancestor; IEA electronic annotation; ISO sequence orthology; ISS sequence or structural similarity

Genes annotated directly (9):
- Fen1 (flap structure-specific endonuclease 1): enables, IBA; IEA; ISO
- Xrn2 (5'-3' exoribonuclease 2): enables, IEA; ISO
- Fan1 (FANCD2 and FANCI associated nuclease 1): enables, IBA; IEA; ISO
- Trir (telomerase RNA component interacting RNase): enables, IEA; IBA; ISO
- Exog (exo/endonuclease G): enables, IBA; ISO
- Dclre1c (DNA cross-link repair 1C): enables, ISO
- Xrn1 (5'-3' exoribonuclease 1): enables, IEA
- Dclre1b (DNA cross-link repair 1B): enables, ISS; IEA; ISO
- Dxo (decapping exoribonuclease): enables, ISS; ISO

Further genes annotated to more specific terms (8):
- Cpsf3 (cleavage and polyadenylation specific factor 3)
- Dclre1a (DNA cross-link repair 1A)
- Dcp2 (decapping mRNA 2)
- Exo1 (exonuclease 1)
- Exo5 (exonuclease 5)
- Mgme1 (mitochondrial genome maintenance exonuclease 1)
- Pld3 (phospholipase D family, member 3)
- Pld4 (phospholipase D family, member 4)
